Organism: Caenorhabditis elegans
Source: Alliance of Genome Resources curated wild-type expression

Genes expressed here (3):
- elt-6 (Transcription factor elt-6): (Nematoda Life Stage, in situ reporter) PMID:11532911
- ten-1 (EGF-like domain-containing protein;Teneurin-1;Tox-GHH domain-containing protein): (Nematoda Life Stage, in situ reporter) PMID:15936327
- egl-18 (Putative transcription factor egl-18): (Nematoda Life Stage, in situ reporter) PMID:11532911

Structure: ABpraappaa
embryonic cell
Identifier: WBbt:0006720
Parent terms: is a embryonic cell
